# increased rhabdomyosarcoma incidence

Organism: Mus musculus
Source: Mouse Genome Informatics, Mammalian Phenotype annotations of single-gene genotypes

greater than the expected number of a malignant tumor derived from skeletal (striated) muscle, occurring in a specific population in a given time period

Genes whose perturbation gives this phenotype (4):
- Mad1l1 (MAD1 mitotic arrest deficient 1-like 1): Mad1l1<tm1.1Ktj>/Mad1l1<+> PMID:17210695
- Ptch1 (patched 1): Ptch1<tm1Mps>/Ptch1<+> PMID:19147535; Ptch1<tm1Mps>/Ptch1<+> PMID:17047082; Ptch1<tm1Zim>/Ptch1<+> PMID:9585239; 1 more
- Trp53 (transformation related protein 53): Trp53<tm1Brd>/Trp53<tm1Brd> PMID:9861017; Trp53<tm1Tyj>/Trp53<tm1Tyj> PMID:7922305; Trp53<tm1Tyj>/Trp53<+> PMID:7922305
- Trp53bp2 (transformation related protein 53 binding protein 2): Trp53bp2<tm1Xlu>/Trp53bp2<+> PMID:16702401

Identifier: MP:0002036
Parent terms: is a increased sarcoma incidence; is a increased muscle tumor incidence
